Organism: Homo sapiens
Source: Enrichr library PFOCR Pathways 2023
Set type: genes read from a pathway figure of a published paper
Resource: https://pfocr.wikipathways.org/

Genes (15):
- CASP3 (caspase 3)
- ITCH (itchy E3 ubiquitin protein ligase)
- PTGS2 (prostaglandin-endoperoxide synthase 2)
- JUN (Jun proto-oncogene, AP-1 transcription factor subunit)
- MLKL (mixed lineage kinase domain like pseudokinase)
- IL6 (interleukin 6)
- TRADD (TNFRSF1A associated via death domain)
- CASP7 (caspase 7)
- NFKBIA (NFKB inhibitor alpha)
- FAS (Fas cell surface death receptor)
- NOD2 (nucleotide binding oligomerization domain containing 2)
- TNF (tumor necrosis factor)
- FADD (Fas associated via death domain)
- MMP3 (matrix metallopeptidase 3)
- SELE (selectin E)

Gene list: PMC6423797 F2
Study: PMC6423797
